Transcription factor: IRX4 (iroquois homeobox 4)
Species: Homo sapiens
Database: ChEA3 tissue library, other lower GI
Content: genes co-expressed with the factor in samples of this tissue

Co-expressed genes (300):
RP11-297K7.1 GAB2 IGFBP3 OR2W3 MSN MTOR ABCC1 STAT2 AC006987.4 GCN1 CRIM1 TIMP3 GOLGA2P3Y ADARB1 CRISPLD2 PAPPA CAP1 AREL1 ACLY KMT2D ADAMTS2 TGM2 LPCAT1 MYOF IGFBP4
GPR45 DENND5A OSMR CD59 PHOSPHO1 RPL7AP64 MARCKSL1P1 EXT2 STAT5B HEG1 GALNT15 RP11-927P21.6 CAPN2 TPD52L2 FCGR1CP GLUL TLN1 NXNL1 RNF225 LAMC1 TRAPPC10 RP11-47G11.2 CEP295NL PIP5K1A NFE2L1
URB1 MYO9B EGFR LARP1 TMEM43 CTDSP2 PRPF8 SIPA1L2 PTPRM TRRAP NPC1 GRB10 LTBP1 PPP1R10P1 AC010970.2 SPARC TSKU SMG7 KDM2A PSAP PGAM1P11 ATP2A2 ADCY3 CTC-490E21.13 HTT
TCAF1P1 RP11-109N23.1 GAS1 RIN2 HMGXB3 UBR4 CHSY1 ADCY7 SLC2A1 ATP8B2 PLEKHO2 ADIPOR1 LL0XNC01-73E8.1 PF4 SERPINE1 ATP2B4 SEC24C DCN TAS2R9 PHC2 RP11-430G17.1 BLTP2 ANKRD33B WNT1 ELOA3P
SSH1 CHST15 ANKRD27 COPA DDX43P1 FYN PODXL KIRREL1 PLXND1 FERMT2 XPO6 NUP188 SPTAN1 ATP13A3 ZMIZ1 CTSB AC068724.1 P4HA3 MARS1 CTD-3187F8.15 NID2 RHOA MRPS21P7 CYFIP1 ADORA2BP1
COPG1 XAGE2 RAF1 EFEMP1 GTPBP2 SLC41A1 RP11-357G3.1 ERGIC1 RPN2 AC254944.1 PRUNE2 SH3PXD2B RDH8 GOLGA3 ZIC5 TRPC4AP ADAR RP11-62G11.1 CYP26B1 HUWE1 ANKRD52 GNB1 VPS13D CIMAP1A SERTM2
CNR1 EIF2B1 TGFBR2 TEX19 PPEF2 DENND3 ABI3BP VEGFA TRAF3 PTTG1IP LRRC15 LCP1 MCFD2 TNS1 RP11-216N14.5 KDM5C NDST2 PLAU HBB SKOR2 RP11-231C14.5 IGF2R WNK1 PSG3 LAMB1
SP8 ADAMTS5 AIG1P1 A2M EIF4EBP1P1 CASC3 MMP14 MTMR3 FKBP15 IL33R EIF4G3 TXNDC5 UBE3C CMTR1 TXNRD1 ST3GAL5 MEIS3P2 FLII ACTG1 SRCAP AKR1C5P STAT5A CHST3 PPP4R1 SIN3B
MMRN1 ANXA2 DDX39AP1 CHTF8 RNF4 HSD11B1 RGCC RP11-287D1.3 HDAC4 RP11-423F24.3 SH2B2 PSG1 SAMD4B H6PD VCL VWFP1 ST3GAL1 HDLBP OR6L2P FAM86MP KDR GIT2 GIMAP1-GIMAP5 THEM7P MAML1
ARPC2 ADAMTS1 JAK1 RP11-887P2.3 UBE2Z NUP98 LLNLR-276E7.1 ANKFY1 PSG8 SNRPBP1 COL4A2 OR2T11 POLR1A GPR107 MTHFD1L PTPRS EP400 SENP3 CAMSAP1 MLNR CAD RP11-214K3.5 ESYT1 PRH1-PRR4 CDK2AP2P2
PRDX2P3 HECTD4 MAP4 RP11-19N8.2 RNASEH1P2 TRBV5-4 RAB31 CUX1 POLG WASH5P HSPA7 COL15A1 MYO1G SETD7 CBL TRIO RP13-685P2.8 COL4A1 SERPINB2 LARP4B PTPN13 SINHCAFP3 ALPK2 CSNK2A2 PPP4R3C
QRICH1 EP300 KDM3B ABL1 RP11-390P2.2 MAU2 KRT14 CDC42SE1 ARID1A TRANK1 UBE4B CNOT12 MAST2 LLNLR-271C9.1 CNTNAP1 DENND4B NBEAL2 PREX1 DCAF12 KLHL10 GUCA1A CDCP2 EPYC PGAM1P7 ACACA
